Gene set: NADPH dehydrogenase activity
Species: Homo sapiens
Database: Harmonizome dataset GO Molecular Function Annotations 2025
Link: http://amigo.geneontology.org/amigo/term/GO:0003959
Set type: molecular function
Association: gene-molecular function associations from curated gene annotations
Measurement: association by literature curation

Genes (7):
ADH7, CBR3, CBR4, CRYZ, CRYZL1, RTN4IP1, TP53I3
